IRIGINOL HEXAACEATATE
Homo sapiens, DGIdb

Targets (11):
- ALOX15 (arachidonate 15-lipoxygenase): DTC
- APEX1 (apurinic/apyrimidinic endodeoxyribonuclease 1): DTC
- BLM (BLM RecQ like helicase): DTC
- CBFB (core-binding factor subunit beta): DTC
- HPGD (15-hydroxyprostaglandin dehydrogenase): DTC
- KDM4E (lysine demethylase 4E): DTC
- MAPT (microtubule associated protein tau): DTC
- POLK (DNA polymerase kappa): DTC
- RECQL (RecQ like helicase): DTC
- RUNX1 (RUNX family transcription factor 1): DTC
- VDR (vitamin D receptor): DTC
